GO term: saliva secretion
Species: Macaca mulatta
Database: Gene Ontology annotations
Description: The regulated release of saliva from the salivary glands. In man, the saliva is a turbid and slightly viscous fluid, generally of an alkaline reaction, and is secreted by the parotid, submaxillary, and sublingual glands. In the mouth the saliva is mixed with the secretion from the buccal glands. In man and many animals, saliva is an important digestive fluid on account of the presence of the peculiar enzyme, ptyalin.
Identifier: GO:0046541
Synonyms: salivation
Parent terms: is a body fluid secretion; is a digestive system process; is a secretion by tissue
Aspect: biological process
Evidence codes: IEA electronic annotation

Genes annotated directly (3):
- SLC4A9 (solute carrier family 4 member 9): involved in, IEA
- CHRM3 (cholinergic receptor muscarinic 3): involved in, IEA
- CHRM1 (cholinergic receptor muscarinic 1): involved in, IEA
